Organism: Gallus gallus
Source: Gene Ontology annotations
Aspect: biological process
Evidence codes: IEA electronic annotation

Genes annotated directly (2):
- NANP (N-acetylneuraminic acid phosphatase): involved in, IEA
- CMAS (cytidine monophosphate N-acetylneuraminic acid synthetase): involved in, IEA

GO term: CMP-N-acetylneuraminate biosynthetic process
The chemical reactions and pathways resulting in the formation of CMP-N-acetylneuraminate, a substance composed of 5-(acetylamino)-3,5-dideoxy-D-glycero-D-galacto-non-3-ulosonic acid in glycosidic linkage with cytidine monophosphate.
Identifier: GO:0006055
Synonyms: CMP-N-acetylneuraminate anabolism; CMP-N-acetylneuraminate biosynthesis; CMP-N-acetylneuraminate formation; CMP-N-acetylneuraminate synthesis
Parent terms: is a nucleotide-sugar biosynthetic process; is a CMP-N-acetylneuraminate metabolic process
